nonhealing
Homo sapiens, Harmonizome dataset GeneRIF Biological Term Annotations

Set type: biological term
Association: gene-biological term associations from literature-supported statements describing functions of genes
Measurement: association by literature curation

Genes (9):
NOG, DPP4, TFF3, TNFRSF8, TLR2, GDF5, BMP2, TLR4, CHRD
